Pelger-Huet anomaly
Rattus norvegicus, Alliance of Genome Resources disease annotations

A hematopoietic system disease characterized by white blood cells with unusually shaped nuclei that has material basis in heterozygous mutation in LBR on chromosome 1q42.12.

Identifier: DOID:9631
Synonyms: ovoid neutrophil nuclei, developmental delay, epilepsy and skeletal abnormalities; Pelger-Huet nuclear anomaly; Pelger-Huët anomaly; Pelger-Huët nuclear anomaly; PHA; pseudo Pelger-Huet anomaly
Parent terms: is a autosomal dominant disease; is a leukocyte disease
Evidence codes: IEA electronic annotation

Associated genes (1):
- Lbr (lamin B receptor): implicated via orthology, IEA based on LBR (Hsa), Lbr (Mmu); IEA based on LBR (Hsa)
